Organism: Homo sapiens
Source: Enrichr library Jensen DISEASES
Set type: genes associated with a disease
Resource: http://diseases.jensenlab.org/

Genes (23):
- ADIPOQ (adiponectin, C1Q and collagen domain containing)
- AHI1 (Abelson helper integration site 1)
- APEX1 (apurinic/apyrimidinic endodeoxyribonuclease 1)
- ARID1B (AT-rich interaction domain 1B)
- ARIH1 (ariadne RBR E3 ubiquitin protein ligase 1)
- CPAP (centrosome assembly and centriole elongation protein)
- CRP (C-reactive protein)
- CTNNBL1 (catenin beta like 1)
- FXYD1 (FXYD domain containing ion transport regulator 1)
- IL6 (interleukin 6)
- INS (insulin)
- LAX1 (lymphocyte transmembrane adaptor 1)
- LEP (leptin)
- LOC100507003
- MGARP (mitochondria localized glutamic acid rich protein)
- MMD (monocyte to macrophage differentiation associated)
- NEXN (nexilin F-actin binding protein)
- PALS1 (protein associated with LIN7 1, MAGUK p55 family member)
- PSG2 (pregnancy specific beta-1-glycoprotein 2)
- PSG6 (pregnancy specific beta-1-glycoprotein 6)
- SLC4A1 (solute carrier family 4 member 1 (Diego blood group))
- SMOC1 (SPARC related modular calcium binding 1)
- TNF (tumor necrosis factor)

Set: Obstructive sleep apnea
